Organism: Homo sapiens
Source: Harmonizome dataset GO Biological Process Annotations
Set type: biological process
Association: gene-biological process associations from curated gene annotations
Measurement: association by literature curation

Genes (7):
FGF7 FGFR2 FOXP2 NFIB SOX9 SRSF6 WNT2

Set: regulation of epithelial cell proliferation involved in lung morphogenesis
Any process that modulates the frequency, rate or extent of epithelial cell proliferation involved in lung morphogenesis. (Gene Ontology, GO_2000794)
Link: http://amigo.geneontology.org/amigo/term/GO:2000794
